# PMC6050396-fphar-09-00737.nxml--Down-regulated Genes

Organism: Homo sapiens
Source: Enrichr library Rummagene signatures
Set type: gene sets mined from supplementary tables of open-access papers
Resource: https://rummagene.com/

Labelled down (14):
CASP3, BCL2L1, PGF, COL18A1, CFLAR, FAS, SPHK1, TFPI, PECAM1, CAV1, TEK, MMP2, ITGA5, IL6

Study: PMC6050396
